# positive regulation of mitochondrial RNA catabolic process

Organism: Macaca mulatta
Source: Gene Ontology annotations
Aspect: biological process
Evidence codes: IEA electronic annotation

Any process that activates or increases the frequency, rate or extent of the chemical reactions and pathways involving catabolism in the mitochondrion of RNA transcribed from the mitochondrial genome.

Genes annotated directly (3):
- GRSF1 (G-rich RNA sequence binding factor 1): involved in, IEA
- PNPT1 (polyribonucleotide nucleotidyltransferase 1): involved in, IEA
- SUPV3L1 (Suv3 like RNA helicase): involved in, IEA

Identifier: GO:0000962
Parent terms: is a regulation of mitochondrial RNA catabolic process; is a positive regulation of catabolic process; is a positive regulation of RNA metabolic process
Regulates: positively regulates mitochondrial RNA catabolic process
